Organism: Macaca mulatta
Source: Gene Ontology annotations
Aspect: biological process
Evidence codes: IBA biological aspect of ancestor; IDA direct assay; IEA electronic annotation

Genes annotated directly (1):
- GPER1 (G protein-coupled estrogen receptor 1): involved in, IDA PMID:19131510

Genes annotated directly: involved in, IBA (5):
CACNA1I, KCNMB1, KCNMB4, SCN1A, SCN3A

Genes annotated directly: involved in, IEA (9):
- NPR2 (natriuretic peptide receptor 2)
- KCND2 (potassium voltage-gated channel subfamily D member 2)
- KCNA1 (potassium voltage-gated channel subfamily A member 1)
- CHRNA1 (cholinergic receptor nicotinic alpha 1 subunit)
- SCN11A (sodium voltage-gated channel alpha subunit 11)
- MYH14 (myosin heavy chain 14)
- ASIC5 (acid sensing ion channel subunit family member 5)
- MTOR (mechanistic target of rapamycin kinase)
- SCN4B (sodium voltage-gated channel beta subunit 4)

Genes annotated directly: involved in, IBA; IEA (4):
KCNMB2 KCNMB3 SCN2A SCN9A

GO term: neuronal action potential
An action potential that occurs in a neuron.
Identifier: GO:0019228
Parent terms: is a action potential; part of transmission of nerve impulse
